Organism: Homo sapiens
Source: BloodGen3 blood transcription modules
Method: co-expression across 16 blood transcriptome conditions

Genes (79):
ARHGAP15, MKNK2, UBQLN2, ZNF217, TRAPPC8, ANXA2, WIPF1, TOR1AIP1, ELOVL5, RAB8B, PTBP3, LOC284988, JMJD1C, MARCHF7, YPEL5, CRLF3, NPTN, HEBP2, MYLIP, YWHAH, PAIP2, AP1S2, ACADVL, DIP2B, CD46,
IRAG2, CLK1, HSD17B12, PAPOLA, OSER1, XRN1, PAN3, EVI2A, BICRAL, NAGK, LAMTOR3, WAC, TSG101, STAT5A, MFSD1, LOC606724, CREBBP, DCP2, TENT2, LIMS1, KAT6A, TM9SF2, ITGB1, PANK2, MMADHC,
VPS37C, PDPK1, PJA2, ELF2, TRIM8, MINDY1, AZIN1, SH3KBP1, CHMP1B, PCMT1, MTPN, GNA13, FBXO33, ZYG11B, NMI, STAG2, SPTLC1, PPP2R3C, ATG3, TSC22D3, GMPR2, SFT2D1, SEPTIN2, DEGS1, DOCK8,
C6orf62, HS.296031, HS.348514, HS.561747

Module: M13.25 Protein phosphorylation
Module aggregate: A32
